microRNA set: REEP5
Species: Homo sapiens
Database: miEAA, NPInter mature

microRNAs (124):
hsa-miR-106a-3p, hsa-miR-106b-3p, hsa-miR-1184, hsa-miR-1202, hsa-miR-1205, hsa-miR-1226-3p, hsa-miR-126-3p, hsa-miR-1272, hsa-miR-1324, hsa-miR-138-2-3p, hsa-miR-140-3p, hsa-miR-143-3p, hsa-miR-144-3p, hsa-miR-1468-5p, hsa-miR-151a-3p, hsa-miR-16-1-3p, hsa-miR-17-3p, hsa-miR-184, hsa-miR-1912-3p, hsa-miR-196a-3p, hsa-miR-1976, hsa-miR-198, hsa-miR-200c-3p, hsa-miR-205-3p, hsa-miR-20a-3p,
hsa-miR-20b-3p, hsa-miR-2114-3p, hsa-miR-217-5p, hsa-miR-218-1-3p, hsa-miR-224-3p, hsa-miR-26b-3p, hsa-miR-28-3p, hsa-miR-29b-2-5p, hsa-miR-302a-3p, hsa-miR-302b-3p, hsa-miR-302c-3p, hsa-miR-302d-3p, hsa-miR-302e, hsa-miR-302f, hsa-miR-30a-3p, hsa-miR-30d-3p, hsa-miR-3115, hsa-miR-3125, hsa-miR-3130-3p, hsa-miR-3138, hsa-miR-3143, hsa-miR-3163, hsa-miR-3166, hsa-miR-323a-3p, hsa-miR-325,
hsa-miR-33a-3p, hsa-miR-34a-3p, hsa-miR-370-3p, hsa-miR-372-3p, hsa-miR-373-3p, hsa-miR-379-3p, hsa-miR-380-3p, hsa-miR-410-3p, hsa-miR-411-3p, hsa-miR-423-3p, hsa-miR-424-3p, hsa-miR-425-3p, hsa-miR-4257, hsa-miR-4282, hsa-miR-4291, hsa-miR-448, hsa-miR-493-3p, hsa-miR-494-3p, hsa-miR-495-3p, hsa-miR-501-3p, hsa-miR-502-3p, hsa-miR-513a-3p, hsa-miR-513c-5p, hsa-miR-514b-3p, hsa-miR-519d-3p,
hsa-miR-520a-3p, hsa-miR-520b-3p, hsa-miR-520c-3p, hsa-miR-520d-3p, hsa-miR-520e-3p, hsa-miR-522-3p, hsa-miR-525-3p, hsa-miR-526b-3p, hsa-miR-545-3p, hsa-miR-548a-3p, hsa-miR-548a-5p, hsa-miR-548b-3p, hsa-miR-548c-3p, hsa-miR-548d-3p, hsa-miR-548e-3p, hsa-miR-548f-3p, hsa-miR-548h-5p, hsa-miR-548i, hsa-miR-548j-5p, hsa-miR-548l, hsa-miR-548n, hsa-miR-548w, hsa-miR-548x-3p, hsa-miR-550a-3p, hsa-miR-554,
hsa-miR-559, hsa-miR-561-3p, hsa-miR-577, hsa-miR-579-3p, hsa-miR-581, hsa-miR-582-3p, hsa-miR-587, hsa-miR-592, hsa-miR-616-3p, hsa-miR-629-3p, hsa-miR-630, hsa-miR-641, hsa-miR-656-3p, hsa-miR-659-3p, hsa-miR-671-3p, hsa-miR-6807-3p, hsa-miR-759, hsa-miR-766-3p, hsa-miR-767-3p, hsa-miR-802, hsa-miR-889-3p, hsa-miR-891b, hsa-miR-9-3p, hsa-miR-93-3p
